microRNA set: ATP-activated inward rectifier potassium channel activity (GO:0015272)
Species: Mus musculus
Database: miEAA, GO Annotations indirect mature

microRNAs (7):
mmu-miR-383-5p mmu-miR-466d-5p mmu-miR-466i-5p mmu-miR-466k mmu-miR-466l-5p mmu-miR-5123 mmu-miR-873a-5p
